Organism: Bos taurus
Source: Gene Ontology annotations
Aspect: biological process
Evidence codes: IEA electronic annotation

Genes annotated directly (2):
- ATF5 (activating transcription factor 5): involved in, IEA
- SHH (sonic hedgehog signaling molecule): involved in, IEA

GO term: cerebellar granule cell precursor proliferation
The multiplication or reproduction of neuroblasts that will give rise to granule cells. A granule cell is a glutamatergic interneuron found in the cerebellar cortex.
Identifier: GO:0021930
Parent terms: is a cell proliferation in external granule layer
